Organism: Sus scrofa
Source: Gene Ontology annotations
Aspect: molecular function
Evidence codes: IBA biological aspect of ancestor; IEA electronic annotation

Genes annotated directly (2):
- ADAT1: enables, IBA; IEA
- ADAT2: enables, IEA

Genes annotated directly: enables, IBA (4):
ADAD1, ADAD2, ADAR, ADARB2

GO term: tRNA-specific adenosine deaminase activity
Catalysis of the reaction: adenosine + H2O = inosine + NH4+, in a tRNA molecule.
Identifier: GO:0008251
Synonyms: tRNA-adenosine deaminase activity
Parent terms: is a adenosine deaminase activity; is a catalytic activity, acting on a tRNA
Child terms with annotated genes: tRNA-specific adenosine-37 deaminase activity (1); tRNA-specific adenosine-34 deaminase activity (1)
